Organism: Mus musculus
Source: MSigDB 2026.2.Mm, BioCarta pathways

Members (54):
Actg1, Apaf1, Arhgdib, Bag4, Bcl2, Bid, Birc2, Casp2, Casp3, Casp6, Casp7, Casp8, Casp9, Cdk11b, Cflar, Chuk, Cradd, Cycs, Daxx, Dffa, Dffb, Fadd, Fas, Fasl, Gsn,
Lmna, Lmnb1, Lmnb2, Map2k7, Map3k1, Map3k14, Map3k5, Mapk8, Mdm2, Nfkb1, Nfkbia, Pak2, Parp1, Prkcd, Prkdc, Psen1, Psen2, Rasa1, Rb1, Rela, Ripk1, Sptan1, Tnf, Tnfrsf1a, Tnfrsf1b,
Tradd, Traf1, Traf2, Xiap

Set: BIOCARTA_HIVNEF_PATHWAY
HIV-I Nef: negative effector of Fas and TNF. HIV infection leads to drastic declines in CD4 T helper cells, in part through apoptosis of uninfected cells. Apoptosis of uninfected cells may be induced through the expression of Fas ligand on the surface of HIV-infected cells, stimulating the Fas-dependent apoptotic pathway in cells that come in contact with infected cells. The NEF protein expressed by HIV may play induce the expression of Fas-ligand by infected cells. If this is the case, then a question that arises is how infected cells themselves escape Fas-mediated apoptosis. The NEF protein appears to play a role in this process as well. NEF interacts with the ASK1 kinase (apoptosis signal-regulating kinase) involved in apoptotic signaling by TNF and Fas-ligand. Interaction of NEF with ASK1 prevents phosphorylation of downstream MAP kinases and JNK kinases involved in apoptotic signaling.
